mitochondrial complex I deficiency
Xenopus tropicalis, Alliance of Genome Resources disease annotations

A mitochondrial metabolism disease characterized by a wide range of manifestations including marked and often fatal lactic acidosis, cardiomyopathy, leukoencephalopathy, pure myopathy and hepatopathy with tubulopathy. Among the numerous clinical phenotypes observed are Leigh syndrome, Leber hereditary optic neuropathy and MELAS syndrome. It can have material basis in mutations in multiple different genes, both nuclear-encoded and mitochondrial-encoded.

Identifier: DOID:0060536
Synonyms: deficiency of mitochondrial NADH dehydrogenase component of complex I; isolated mitochondrial respiratory chain complex I deficiency; isolated NADH-coenzyme Q reductase deficiency; isolated NADH-CoQ reductase deficiency; isolated NADH-ubiquinone reductase deficiency; mitochondrial oxidative phosphorylation disorder
Parent terms: is a mitochondrial metabolism disease
Child terms with annotated genes: nuclear type mitochondrial complex I deficiency (36)
Evidence codes: IEA electronic annotation

Associated genes (13):
- chchd4 (coiled-coil-helix-coiled-coil-helix domain containing 4): implicated via orthology, IEA based on MIA40 (Sce)
- ndufs4 (NADH:ubiquinone oxidoreductase subunit S4): implicated via orthology, IEA based on ND-18 (Dme), Ndufs4 (Mmu)
- ndufv1 (NADH:ubiquinone oxidoreductase core subunit V1): implicated via orthology, IEA based on ND-51 (Dme), nuo-1 (Cel)
- ndufs7 (NADH:ubiquinone oxidoreductase core subunit S7): implicated via orthology, IEA based on ND-20 (Dme)
- ndufs1 (NADH:ubiquinone oxidoreductase core subunit S1): implicated via orthology, IEA based on NDUFS1 (Hsa)
- nars2 (asparaginyl-tRNA synthetase 2, mitochondrial): implicated via orthology, IEA based on SLM5 (Sce)
- ndufs2 (NADH:ubiquinone oxidoreductase core subunit S2): implicated via orthology, IEA based on gas-1 (Cel)
- slc25a10 (solute carrier family 25 member 10): implicated via orthology, IEA based on DIC1 (Sce)
- ndufa1 (NADH:ubiquinone oxidoreductase subunit A1): implicated via orthology, IEA based on Ndufa1 (Mmu)
- elac2 (elaC ribonuclease Z 2): implicated via orthology, IEA based on TRZ1 (Sce)
- aifm1 (apoptosis inducing factor, mitochondria associated 1): implicated via orthology, IEA based on Aifm1 (Mmu)
- ndufs6 (NADH:ubiquinone oxidoreductase subunit S6): implicated via orthology, IEA based on Ndufs6 (Mmu)
- trmt5 (tRNA methyltransferase 5): implicated via orthology, IEA based on TRM5 (Sce)

Further genes annotated to more specific terms (29):
- ndufa6 (NADH:ubiquinone oxidoreductase subunit A6)
- ndufb3 (NADH:ubiquinone oxidoreductase subunit B3)
- ndufa12 (NADH:ubiquinone oxidoreductase subunit A12)
- ndufs3 (NADH:ubiquinone oxidoreductase core subunit S3)
- ndufs8 (NADH:ubiquinone oxidoreductase core subunit S8)
- ndufaf6 (NADH:ubiquinone oxidoreductase complex assembly factor 6)
- ndufa8 (NADH:ubiquinone oxidoreductase subunit A8)
- ndufc2 (NADH:ubiquinone oxidoreductase subunit C2)
- LOC100495196 (NADH dehydrogenase [ubiquinone] 1 alpha subcomplex subunit 2-like)
- ndufa13 (NADH:ubiquinone oxidoreductase subunit A13)
- ndufaf4 (NADH:ubiquinone oxidoreductase complex assembly factor 4)
- ndufaf2 (NADH:ubiquinone oxidoreductase complex assembly factor 2)
- mtfmt (mitochondrial methionyl-tRNA formyltransferase)
- ndufaf5 (NADH:ubiquinone oxidoreductase complex assembly factor 5)
- ndufaf1 (NADH:ubiquinone oxidoreductase complex assembly factor 1)
- ndufa11 (NADH:ubiquinone oxidoreductase subunit A11)
- ndufa2 (NADH:ubiquinone oxidoreductase subunit A2)
- ndufb10 (NADH:ubiquinone oxidoreductase subunit B10)
- ndufb7 (NADH:ubiquinone oxidoreductase subunit B7)
- timmdc1 (translocase of inner mitochondrial membrane domain containing 1)
- ndufb9 (NADH:ubiquinone oxidoreductase subunit B9)
- ndufaf3 (NADH:ubiquinone oxidoreductase complex assembly factor 3)
- ndufa10 (NADH:ubiquinone oxidoreductase subunit A10)
- ndufa9 (NADH:ubiquinone oxidoreductase subunit A9)
- ndufv2 (NADH:ubiquinone oxidoreductase core subunit V2)
- foxred1 (FAD-dependent oxidoreductase domain containing 1)
- nubpl (nucleotide binding protein-like)
- acad9 (acyl-CoA dehydrogenase family member 9)
- tmem126a (transmembrane protein 126A)
